Organism: Danio rerio
Source: Gene Ontology annotations
Aspect: cellular component
Evidence codes: IBA biological aspect of ancestor; IEA electronic annotation; ISS sequence or structural similarity

Genes annotated directly (6):
- ift140 (intraflagellar transport 140 homolog (Chlamydomonas)): part of, IBA
- ttc21b (tetratricopeptide repeat domain 21B): part of, IBA
- ttc21a (tetratricopeptide repeat domain 21A): part of, IBA
- ift122 (intraflagellar transport 122 homolog (Chlamydomonas)): part of, ISS; IBA
- wdr19 (WD repeat domain 19): part of, IEA
- wdr35 (WD repeat domain 35): part of, IEA

GO term: intraciliary transport particle A
The smaller subcomplex of the intraciliary transport particle; characterized complexes have molecular weights of 710-760 kDa.
Identifier: GO:0030991
Synonyms: intraflagellar transport complex A; intraflagellar transport particle A
Parent terms: is a protein-containing complex; part of intraciliary transport particle
